Organism: Homo sapiens
Source: Gene Ontology annotations
Aspect: biological process
Evidence codes: IBA biological aspect of ancestor; IDA direct assay; IEA electronic annotation; IGI genetic interaction; IMP mutant phenotype; ISS sequence or structural similarity; NAS non-traceable author statement

Genes annotated directly (14):
- MIR1-1 (microRNA 1-1): involved in, IGI with FGFR1 (part of cardiac muscle cell differentiation) PMID:23939491
- MIR503 (microRNA 503): involved in, IGI with RNAcentral:URS00000F0F49_9606 (occurs in pulmonary artery endothelial cell) PMID:23263626
- FGF2 (fibroblast growth factor 2): acts upstream of, NAS (occurs in endothelial cell of umbilical vein; part of regulation of cell migration involved in sprouting angiogenesis; part of regulation of endothelial cell chemotaxis to fibroblast growth factor; part of regulation of blood vessel endothelial cell proliferation involved in sprouting angiogenesis; has input FGF2) PMID:24463821
- SULF2 (sulfatase 2): involved in, ISS; IBA; IEA
- CREB3L1 (cAMP responsive element binding protein 3 like 1): involved in, IDA (occurs in endothelial cell of umbilical vein) PMID:27121396
- APLN (apelin): involved in, IGI with RNAcentral:URS00000F0F49_9606, RNAcentral:URS00000F6E49_9606 (occurs in pulmonary artery endothelial cell) PMID:23263626
- SULF1 (sulfatase 1): involved in, IMP (occurs in chondrocyte) PMID:20479257; ISS; IBA; IEA
- MIR149 (microRNA 149): involved in, IMP (occurs in aortic endothelial cell) PMID:24463821
- THBS1 (thrombospondin 1): involved in, IDA PMID:17996481
- MIR424 (microRNA 424): involved in, IDA (occurs in aortic endothelial cell; part of negative regulation of endothelial cell chemotaxis) PMID:21885851; IGI with RNAcentral:URS00000F6E49_9606 (occurs in pulmonary artery endothelial cell) PMID:23263626
- MIR16-1 (microRNA 16-1): involved in, IDA (occurs in aortic endothelial cell; part of negative regulation of endothelial cell chemotaxis) PMID:21885851
- GPC1 (glypican 1): involved in, ISS; IBA; IEA
- SPRY1 (sprouty RTK signaling antagonist 1): involved in, IMP PMID:16481357; IBA
- MIR573 (microRNA 573): acts upstream of, IGI with FGF2, FGFR1 (has input FGFR1) PMID:26451614

Genes annotated directly: involved in, IBA (4):
- SPRY4 (sprouty RTK signaling antagonist 4)
- SPRY3 (sprouty RTK signaling antagonist 3)
- SPRY2 (sprouty RTK signaling antagonist 2)
- SHISA2 (shisa family member 2)

Complexes and other annotated entities (1):
- microRNA mir-223: involved in, IDA (has input FGFR1; occurs in endothelial cell of umbilical vein) PMID:24044949

GO term: negative regulation of fibroblast growth factor receptor signaling pathway
Any process that stops, prevents, or reduces the frequency, rate or extent of fibroblast growth factor receptor signaling pathway activity.
Identifier: GO:0040037
Synonyms: down regulation of fibroblast growth factor receptor signaling pathway; down-regulation of fibroblast growth factor receptor signaling pathway; downregulation of fibroblast growth factor receptor signaling pathway; negative regulation of FGF receptor signaling pathway; negative regulation of FGF receptor signalling pathway; negative regulation of FGFR signaling pathway
Parent terms: is a negative regulation of signal transduction; is a regulation of fibroblast growth factor receptor signaling pathway; is a negative regulation of cellular response to growth factor stimulus
Regulates: negatively regulates fibroblast growth factor receptor signaling pathway
